Organism: Macaca mulatta
Source: Gene Ontology annotations
Aspect: molecular function
Evidence codes: IBA biological aspect of ancestor; IEA electronic annotation

Genes annotated directly (1):
- PLEKHA1 (pleckstrin homology domain containing A1): enables, IEA; IBA

Genes annotated directly: enables, IEA (15):
HIP1R, FCHSD2, PLEK2, PLA2G4E, RS1, MAPKAP1, HIP1, RAG2, COMMD1, AKT1, MYO1G, PHLDA3, PLEK, ARAP3, NCF1

Genes annotated directly: enables, IBA; IEA (5):
SESTD1, PLEKHA2, DAPP1, PLEKHA4, ZFYVE1

GO term: phosphatidylinositol-3,4-bisphosphate binding
Binding to phosphatidylinositol-3,4-bisphosphate, a derivative of phosphatidylinositol in which the inositol ring is phosphorylated at the 3' and 4' positions.
Identifier: GO:0043325
Parent terms: is a phosphatidylinositol bisphosphate binding
